# subtelomeric heterochromatin formation

Organism: Drosophila melanogaster
Source: Gene Ontology annotations
Aspect: biological process
Evidence codes: HMP high-throughput mutant phenotype; IBA biological aspect of ancestor; IEA electronic annotation; IMP mutant phenotype

The compaction of chromatin into heterochromatin at the subtelomeric region.

Genes annotated directly (7):
- gpp (grappa): involved in, IMP PMID:15371351; IBA
- Hat1 (Histone acetyltransferase 1): involved in, IEA
- HP1c (Heterochromatin Protein 1c): involved in, IMP PMID:19057646
- Mt2 (Methyltransferase 2): involved in, IMP PMID:19412177
- Sirt1 (Sirtuin 1): involved in, IBA
- Su(var)3-9 (Suppressor of variegation 3-9): involved in, HMP PMID:11901117
- tefu (telomere fusion): involved in, IMP PMID:15256487

Identifier: GO:0031509
Synonyms: chromatin silencing at telomere; heterochromatic silencing at telomere; subtelomeric heterochromatin assembly; subtelomeric silencing; telomere chromatin silencing; Telomere Position Effect
Parent terms: is a constitutive heterochromatin formation
